paralysis
Homo sapiens, Harmonizome dataset GAD Gene-Disease Associations

Paralysis of voluntary muscles means loss of contraction due to interruption of one or more motor pathways from the brain to the muscle fibers. Although the word paralysis is often used interchangeably to mean either complete or partial loss of muscle strength, it is preferable to use paralysis or plegia for complete or severe loss of muscle strength, and paresis for partial or slight loss. Motor paralysis results from deficits of the upper motor neurons (corticospinal, corticobulbar, or subcorticospinal). Motor paralysis is often accompanied by an impairment in the facility of movement. (Human Phenotype Ontology, HP_0003470)

Set type: disease
Association: gene-disease associations curated from genetic association studies
Measurement: genetic association by data aggregation from genome-wide association and other genetic association studies

Genes (1):
BCHE
